WDFY3 (Homo sapiens): relations recorded in curated interaction databases

WDFY3 interacts with ALG13 (IntAct/BioGRID) [PMID 28514442]; ANK2 (IntAct) [PMID 24668264]; APAF1 (IntAct/BioGRID) [PMID 28514442, 33961781]; AQP3 (BioGRID) [PMID 33961781]; ATG12 (BioGRID) [PMID 20417604]; ATG16L1 (BioGRID) [PMID 20417604]; ATG4B (IntAct) [PMID 20417604]; ATG5 (IntAct/BioGRID) [PMID 20417604]; ATG9A (BioGRID) [PMID 34369648]; ATXN1 (IntAct) [PMID 20417604]; BAG3 (BioGRID) [PMID 23824909]; BAG6 (IntAct/BioGRID) [PMID 26496610]; BSG (BioGRID) [PMID 33961781]; BTG3 (IntAct) [PMID 35914814]; CD79B (IntAct/BioGRID) [PMID 28514442, 33961781]; CEP76 (IntAct/BioGRID) [PMID 25416956]; DAXX (IntAct/BioGRID) [PMID 26496610]; DCAF6 (IntAct/BioGRID) [PMID 28514442, 33961781]; DDX11 (IntAct/BioGRID) [PMID 28514442, 33961781]; DEF8 (IntAct/BioGRID) [PMID 28514442, 33961781]; DMWD (IntAct/BioGRID) [PMID 28514442, 33961781]; DPYSL4 (IntAct/BioGRID) [PMID 28514442]; DYNC2I1 (IntAct/BioGRID) [PMID 28514442, 33961781]; EDEM1 (BioGRID) [PMID 32423001]; EEF2K (IntAct/BioGRID) [PMID 23455922].
WDFY3 interacts with FAM234A (BioGRID) [PMID 33961781]; FFAR1 (BioGRID) [PMID 33961781]; FLCN (IntAct/BioGRID) [PMID 28514442, 33961781]; FPR1 (BioGRID) [PMID 33961781]; FURIN (BioGRID) [PMID 33961781]; GABARAP (IntAct/BioGRID) [PMID 20562859, 24668264]; GABARAPL1 (IntAct/BioGRID) [PMID 24668264]; GABARAPL2 (IntAct/BioGRID) [PMID 24668264]; GCGR (BioGRID) [PMID 33961781]; GPR12 (BioGRID) [PMID 33961781]; GPR17 (BioGRID) [PMID 33961781]; GPR182 (BioGRID) [PMID 33961781]; GPR45 (BioGRID) [PMID 33961781]; GRB2 (IntAct/BioGRID) [PMID 25814554]; H2BC9 (IntAct/BioGRID) [PMID 30021884]; HCST (BioGRID) [PMID 33961781]; HERC1 (IntAct/BioGRID) [PMID 28514442, 33961781]; HLA-B (IntAct/BioGRID) [PMID 26186194, 28514442, 33961781]; HLA-E (IntAct/BioGRID) [PMID 26186194, 28514442, 33961781]; HTT (IntAct) [PMID 20417604]; ICAM1 (IntAct/BioGRID) [PMID 28514442, 33961781]; KLRC1 (BioGRID) [PMID 33961781]; LACRT (BioGRID) [PMID 33961781]; LCN1 (BioGRID) [PMID 33961781]; LRRC25 (BioGRID) [PMID 33961781].
WDFY3 interacts with LZTR1 (BioGRID) [PMID 33961781]; MAGEA8 (BioGRID) [PMID 33961781]; MAP1LC3A (BioGRID) [PMID 20168092, 23640897]; MAP1LC3B (IntAct) [PMID 18083104, 20417604, 24668264]; MAP1LC3C (IntAct/BioGRID) [PMID 24668264]; MDFI (IntAct/BioGRID) [PMID 21516116]; MGARP (BioGRID) [PMID 33961781]; MOV10 (BioGRID) [PMID 22658674]; MYC (IntAct/BioGRID) [PMID 21150319, 29467282]; NEDD1 (IntAct/BioGRID) [PMID 26496610]; NFE2L1 (IntAct/BioGRID) [PMID 26496610]; NR3C1 (BioGRID) [PMID 31182584]; NXF1 (BioGRID) [PMID 22658674]; OPALIN (BioGRID) [PMID 33961781]; OPRL1 (BioGRID) [PMID 33961781]; OPTN (IntAct) [PMID 32814053]; P2RX2 (IntAct/BioGRID) [PMID 28514442, 33961781]; P2RY10 (BioGRID) [PMID 33961781]; PDCD1 (IntAct/BioGRID) [PMID 28514442, 33961781]; PIK3R3 (IntAct/BioGRID) [PMID 25814554]; PRMT1 (IntAct/BioGRID) [PMID 23455924]; PRMT6 (IntAct/BioGRID) [PMID 23455924]; PTH2R (BioGRID) [PMID 33961781]; RAB11A (BioGRID) [PMID 34079125]; RAB5C (IntAct/BioGRID) [PMID 26496610].
WDFY3 interacts with RABGAP1L (IntAct/BioGRID) [PMID 25814554]; RHOT2 (IntAct/BioGRID) [PMID 28514442, 33961781]; RTEL1 (BioGRID) [PMID 26496610]; S100A4 (IntAct/BioGRID) [PMID 26496610]; SCGB2A1 (BioGRID) [PMID 33961781]; SGTB (IntAct/BioGRID) [PMID 26496610]; SHMT2 (BioGRID) [PMID 22658674]; SLC2A12 (IntAct/BioGRID) [PMID 28514442, 33961781]; SNCA (IntAct) [PMID 20417604]; SQSTM1 (IntAct/BioGRID) [PMID 20168092, 20417604, 20971078, 24128730]; STAT3 (IntAct/BioGRID) [PMID 25814554]; SUV39H1 (IntAct/BioGRID) [PMID 23455924]; TACSTD2 (BioGRID) [PMID 33961781]; TERF2IP (IntAct/BioGRID) [PMID 26496610]; TMEM132A (IntAct/BioGRID) [PMID 26496610]; TNS2 (IntAct/BioGRID) [PMID 25814554]; TOP3B (BioGRID) [PMID 35748872]; TRAF6 (BioGRID) [PMID 24128730, 27330028]; TRIM39 (IntAct/BioGRID) [PMID 21516116, 25416956]; TRIM66 (BioGRID) [PMID 31753913]; TRIM67 (BioGRID) [PMID 36215168]; VCAM1 (IntAct/BioGRID) [PMID 28514442]; VIRMA (BioGRID) [PMID 29507755]; WDR75 (IntAct/BioGRID) [PMID 28514442, 33961781]; WEE1 (IntAct/BioGRID) [PMID 26496610].
WDFY3 interacts with ZBTB44 (IntAct/BioGRID) [PMID 25416956].